# signal recognition particle, endoplasmic reticulum targeting

Organism: Canis lupus familiaris
Source: Gene Ontology annotations
Aspect: cellular component
Evidence codes: IBA biological aspect of ancestor; IEA electronic annotation; ISS sequence or structural similarity

A ribonucleoprotein particle of 325 kDa composed of a 7S (300 nucleotide) RNA molecule and a complex of six different polypeptides. This binds both to the N-terminal signal peptide for proteins destined for the endoplasmic reticulum as they emerge from the large ribosomal subunit and also to the ribosome. This binding arrests further translation thereby preventing the proteins from being released into the cytosol. The SRP-ribosome complex then diffuses to the endoplasmic reticulum where it is bound to the signal recognition particle receptor, which allows resumption of protein synthesis and facilitates the passage of the growing polypeptide chain through the translocon. Through a process involving GTP hydrolysis, the SRP-SRP receptor complex dissociates and SRP returns to the cytosol. Of the six polypeptides of SRP the 54 kDa subunit (SRP54) is the central player. It contains an N-terminal GTPase domain and a C-terminal domain that binds directly to the signal peptide and the SRP RNA. Examples of this component are found in Mus musculus, Saccharomyces cerevisiae and Arabidopsis thaliana.

Genes annotated directly (4):
- SRP54 (signal recognition particle 54): part of, ISS; IBA; IEA
- SRP72 (signal recognition particle 72): part of, IBA; IEA
- SRP19 (signal recognition particle 19): part of, IBA; IEA
- A0A8I3Q8C5: part of, IBA; IEA

Genes annotated directly: part of, IEA; IBA (7):
A0A8I3NZ58, A0A8I3RQW3, LOC102151683, LOC102155595, SRP14, SRP68, SRP9

Genes annotated directly: part of, IEA (21):
RN7SL1, A0A8I3PB37, Canis lupus familiaris (dog) Metazoan signal recognition particle RNA (ENSCAFG00000049651.2, ENSCAFG00030000723.1, ENSCAFG00040007484.1, ENSCAFG00845000305.1), Canis lupus familiaris (dog) Metazoan signal recognition particle RNA (ENSCAFG00000042820.2, ENSCAFG00030012587.1, ENSCAFG00040019941.1, ENSCAFG00845030461.1), Canis lupus familiaris (dog) Metazoan signal recognition particle RNA (ENSCAFG00000041229.2, ENSCAFG00040022706.1, ENSCAFG00845019535.1), Canis lupus familiaris (dog) Metazoan signal recognition particle RNA (ENSCAFG00000045780.2, ENSCAFG00040011603.1, ENSCAFG00845017566.1), Canis lupus familiaris (dog) Metazoan signal recognition particle RNA (ENSCAFG00000055364.1, ENSCAFG00030000284.1, ENSCAFG00040002834.1, ENSCAFG00845002520.1), Canis lupus familiaris (dog) Metazoan signal recognition particle RNA (ENSCAFG00000045185.2, ENSCAFG00845007298.1), Canis lupus familiaris (dog) Metazoan signal recognition particle RNA (ENSCAFG00000042373.2, ENSCAFG00030001011.1, ENSCAFG00845017372.1), Canis lupus familiaris (dog) Metazoan signal recognition particle RNA (ENSCAFG00000042237.2, ENSCAFG00040017067.1, ENSCAFG00845006614.1), Canis lupus familiaris (dog) Metazoan signal recognition particle RNA (ENSCAFG00000042252.2, ENSCAFG00030010340.1, ENSCAFG00040007228.1, ENSCAFG00845023427.1), Canis lupus familiaris (dog) Metazoan signal recognition particle RNA (ENSCAFG00030016144.1, ENSCAFG00845027950.1), Canis lupus familiaris (dog) Metazoan signal recognition particle RNA (ENSCAFG00040017988.1, ENSCAFG00845027990.1), Canis lupus familiaris (dog) Metazoan signal recognition particle RNA (ENSCAFG00000049202.2, ENSCAFG00030012750.1, ENSCAFG00040023163.1, ENSCAFG00845030746.1), Canis lupus familiaris (dog) Metazoan signal recognition particle RNA (ENSCAFG00000042920.2, ENSCAFG00030013681.1, ENSCAFG00040013118.1, ENSCAFG00845027805.1), Canis lupus familiaris (dog) Metazoan signal recognition particle RNA (ENSCAFG00000042196.2, ENSCAFG00030020076.1, ENSCAFG00040019631.1, ENSCAFG00845026798.1), Canis lupus familiaris (dog) Metazoan signal recognition particle RNA (ENSCAFG00000047230.2, ENSCAFG00030014736.1, ENSCAFG00040017318.1, ENSCAFG00845017955.1), Canis lupus familiaris (dog) Metazoan signal recognition particle RNA (ENSCAFG00000041444.2, ENSCAFG00030013957.1, ENSCAFG00040017535.1, ENSCAFG00845028701.1), Canis lupus familiaris (dog) Metazoan signal recognition particle RNA (ENSCAFG00000048994.2, ENSCAFG00030002007.1, ENSCAFG00040003592.1, ENSCAFG00845004844.1), Canis lupus familiaris (dog) Metazoan signal recognition particle RNA (ENSCAFG00040018826.1, ENSCAFG00845029416.1), Canis lupus familiaris (dog) Metazoan signal recognition particle RNA (ENSCAFG00000042153.2, ENSCAFG00845027846.1)

Complexes and other annotated entities (17):
- 7S RNA from Canis lupus familiaris (PDB 4UE5, chain A): part of, IEA
- 7S RNA from Canis lupus familiaris (PDB 6R6G, chain AF): part of, IEA
- familiaris (dog) Metazoan signal recognition particle RNA (ENSCAFG00000041983.2, ENSCAFG00030024497.1): part of, IEA
- familiaris (dog) Metazoan signal recognition particle RNA (ENSCAFG00000048650.2, ENSCAFG00040025509.1): part of, IEA
- familiaris (dog) Metazoan signal recognition particle RNA (ENSCAFG00030000652.1): part of, IEA
- familiaris (dog) Metazoan signal recognition particle RNA (ENSCAFG00030003454.1): part of, IEA
- familiaris (dog) Metazoan signal recognition particle RNA (ENSCAFG00030011033.1): part of, IEA
- familiaris (dog) Metazoan signal recognition particle RNA (ENSCAFG00030011574.1): part of, IEA
- familiaris (dog) Metazoan signal recognition particle RNA (ENSCAFG00030014267.1): part of, IEA
- familiaris (dog) Metazoan signal recognition particle RNA (ENSCAFG00030020741.1): part of, IEA
- familiaris (dog) Metazoan signal recognition particle RNA (ENSCAFG00030020882.1, ENSCAFG00040021355.1): part of, IEA
- familiaris (dog) Metazoan signal recognition particle RNA (ENSCAFG00040001524.1): part of, IEA
- familiaris (dog) Metazoan signal recognition particle RNA (ENSCAFG00040007127.1): part of, IEA
- familiaris (dog) Metazoan signal recognition particle RNA (ENSCAFG00040017679.1): part of, IEA
- SRP RNA from Canis lupus familiaris (PDB 7OBQ, chain 1): part of, IEA
- SRP RNA from Canis lupus familiaris (PDB 7OBR, chain 1): part of, IEA
- SRP S domain from Canis lupus familiaris (PDB 1RY1, chain A): part of, IEA

Identifier: GO:0005786
Synonyms: signal sequence receptor complex; SRP
Parent terms: is a signal recognition particle
